# Deafness

Organism: Homo sapiens
Source: Comparative Toxicogenomics Database

Marker or mechanism genes (20):
- GJB2 (gap junction protein beta 2): PMID 16172043
- MITF (melanocyte inducing transcription factor): PMID 9158138
- SLC26A5 (solute carrier family 26 member 5): PMID 12719379
- SERAC1 (serine active site containing 1): PMID 22683713
- OTOF (otoferlin): PMID 17967520
- JAG1 (jagged canonical Notch ligand 1): PMID 12022040
- GJB3 (gap junction protein beta 3): PMID 9843210
- PAX3 (paired box 3): PMID 14556253
- SMAD4 (SMAD family member 4): PMID 22158539
- AK2 (adenylate kinase 2): PMID 19043416
- POLD1 (DNA polymerase delta 1, catalytic subunit): PMID 23770608
- NR4A2 (nuclear receptor subfamily 4 group A member 2): PMID 12031626, 12037390, 15722487, 9391883
- ESPN (espin): PMID 15286153, 15930085
- PCDH15 (protocadherin related 15): PMID 10978835
- CLDN14 (claudin 14): PMID 11163249
- CACNA1D (calcium voltage-gated channel subunit alpha1 D): PMID 15357422
- CDC14A (cell division cycle 14A): PMID 29293958
- PJVK (pejvakin): PMID 17329413
- TMTC2 (transmembrane O-mannosyltransferase targeting cadherins 2): PMID 27311106
- LRRC51 (leucine rich repeat containing 51): PMID 18953341

Therapeutic target genes (1):
- BDNF (brain derived neurotrophic factor): PMID 18607918, 19365690

Identifier: MESH:D003638
